GO term: histone H3K4 acetyltransferase activity
Species: Canis lupus familiaris
Database: Gene Ontology annotations
Description: Catalysis of the reaction: acetyl-CoA + histone H3 L-lysine (position 4) = CoA + histone H3 N6-acetyl-L-lysine (position 4).
Identifier: GO:0044016
Synonyms: histone acetylase activity (H3-K4 specific); histone acetyltransferase activity (H3-K4 specific); histone H3-K4 acetyltransferase activity; histone lysine N-acetyltransferase activity (H3-K4 specific)
Parent terms: is a histone H3 acetyltransferase activity
Aspect: molecular function
Evidence codes: IEA electronic annotation

Genes annotated directly (1):
- KAT7 (lysine acetyltransferase 7): enables, IEA
